acrofacial dysostosis Cincinnati type
Homo sapiens, GenCC gene-disease validity submissions

Identifier: MONDO:0014651

Genes (1):
- POLR1A (RNA polymerase I subunit A): moderate (autosomal dominant, Ambry Genetics); strong (autosomal dominant, Labcorp Genetics (formerly Invitae)) PMID:25913037 PMID:31178897; strong (autosomal dominant, G2P) PMID:25913037; strong (autosomal dominant, PanelApp Australia) PMID:25913037 PMID:28051070
